Mettl14 (methyltransferase 14, N6-adenosine-methyltransferase subunit)
Mus musculus, ChIP-Atlas target genes

Method: ChIP-seq peaks within 1 kb of the transcription start site, averaged over public experiments; at most 1,000 genes are listed

Genes ranked by mean peak score (1000):
Cacng2, Lratd2, Colgalt1, Vstm2l, Dynlt2a2, Dynlt2a3, Ermardl2, Gm2237, Sfi1, Tcte3, Ermardl1, Gm3739, Xkr7, Chgb, Ermard, Hjurp, A730008H23Rik, Npas4, Abhd18, Cacng3, Scrt2, Myc, Scamp5, H2-T7, Celf6,
Gm3752, Dgat1, Lrp11, Lamp1, Syndig1l, Dapk3, Naa40, Lhx3, Nomo1, Kmt2a, Ythdf2, Celsr3, Svop, Flywch1, Golga7b, Rrs1, Kifc1, Srsf9, Hoxd13, Actn4, Taok2, Trim59, Birc5, Dpp9, Ddost,
Myl4, Cdc27, Klf11, Cdca7, Scg3, Zfp623, Mrpl17, Ntsr2, Usp42, Rnaset2b, Rnaset2a, BC004004, Surf6, Cdc34, Pabpc1, Ap5s1, Gpatch8, Cyb5r4, Ccnt2, Xpo5, Polh, Sepsecs, Gtf2h3, Eif2b1, Ndrg3,
Gzf1, Pgbd5, Ralgapa2, Zmynd19, Bsn, Hspe1, Hspd1, Ube2j1, Cdk11b, Bmp2k, Usp38, Zfp280d, Nup107, Nwd1, Ptprn2, Slc39a3, Akap1, Mknk2, Zfp41, Vamp3, Tmem267, Gpr158, Polr2j, Cmtr2, Ap1s1,
Ski, Dus1l, Mrpl45, Med23, Lsm14b, Grb2, Akain1, Adck5, Ppp1r8, Mtmr6, Hes6, Gna11, Fdft1, Obscn, Usp36, Uchl5, Ro60, Cplx2, Cog2, Cdca4, Yipf2, Timm29, Uvssa, Spata33, Smyd4,
Rpa1, Chmp1a, Syf2, Pgam1, Lss, Kpna3, Casc3, Unc80, Trmt2a, Ranbp1, Mterf1a, Ap1ar, Zfp142, Tpt1, Tomt, Scamp3, Lamtor1, Iqch, Bcs1l, Aagab, Zfp213, Nolc1, Btbd8, Zfp28, Urgcp,
Tfip11, Ralgapb, Hoxa13, Cbfa2t2, Alas1, Gstm1, Wipi2, Actr3, Zbtb2, Pnrc1, Nip7, Dgkz, Cog8, Msmo1, Ube2n, Psmd3, Donson, Yif1a, Thoc3, Taf7, Eif4b, Coq7, Rnf139, Ranbp2, Med26,
Get1, Cenps, Vps33a, Tph2, Mrpl30, Mitd1, Mapk8, Med6, Mrpl10, Lrrc46, Kcnk9, Ift46, Hmgcs1, Bsg, Zfp628, Pet117, Kat14, Cmc1, Mycbp, Gm27021, Emc8, Cox4i1, Zbed4, Tmem198b, Syt11,
Plcl1, Otud6b, Ilf3, Qtman, Garin5a, Emc10, Dnajc14, Dazap1, Cdh22, Ccdc62, Rab5c, Snx3, Dcakd, 2610042L04Rik, Zfp706, Ythdf1, Wdr1, Thap12, Sart1, Rtf2, Pygo2, Marchf4, Gltp, Enpp4, Cntln,
Ccna2, Tfdp1, Mbd2, Alkbh3, Synrg, Psmc4, Ddx41, Atxn2l, Thumpd3, Rrp8, Rab39a, Pigc, Ogdhl, Ilk, Dhx8, Atl3, 4930558K02Rik, Ppp3cb, Ppm1l, Polr2m, Naa35, Gclm, Desi2, Cmtr1, Nelfa,
Usp8, Tmem222, Pyroxd1, Grin1, Gem, Tll1, Zhx3, Pcdh9, Nup58, Mon2, Rnf7, Aars2, Rer1, Ppm1a, Nedd4, Morn1, Golm2, Dnpep, Dlc1, Chrnb2, Taf8, Sptan1, Skil, Sfr1, Chst12,
Scaf11, Ndufv1, Mterf1b, Klhdc8b, Glra1, Gdpd1, Ccdc71, Trim67, Tbc1d15, Snrpe, Ints1, Fam171b, Ddx24, Cpsf1, Arln, Ywhah, Mlst8, Gins3, Tmem167b, Rmnd1, Metap1, Gpr146, Gmeb2, Dcph1, Shprh,
Peli1, Icmt, Zfp553, Zfp341, Tm7sf3, Smndc1, Ska1, Pa2g4, Wdr27, Rnf166, Pgs1, Egln2, Ctu2, Ap4e1, 1600012H06Rik, Slc38a12, Sec61a1, Sde2, Pld3, Opa1, Nat9, Mthfs, Mrpl20, Cdk4, 2310022A10Rik,
Xpnpep3, Vapb, Tomm20, St13, Snrpc, Sc5d, Rundc3a, Rasa1, Nfix, Nek4, Man1b1, Ccdc126, Yipf5, Wdr70, Tmem41b, Srebf2, Pelp1, Parp6, Esyt2, Azin1, Zc3h18, Ube3c, Tmem198, Tab1, Rab17,
Chpf, Atad2, Asap1, Virma, Usp16, Trpm3, Rtel1, Krr1, Insig1, Dhodh, Atp6v0d1, Atp5po, Zfp217, Gprin1, Tmem250, Tmem116, Slc25a32, Polrmt, Pgam5, Pcgf3, Nup214, Hsbp1, Fyco1, Erp29, Dcaf13,
Coro1c, Ccdc181, Tssk6, Spata1, Six5, Rsrp1, Ndufa13, Gng5, Faf1, Xpc, Timm10, Smdt1, Slc39a13, Slc22a5, Sf3b1, Rap1gap, Psmd12, Pih1d2, Nkapd1, Mink1, Lsm3, Kmt2c, Kctd5, Gpatch2l, Coa6,
BC031181, Abcf3, Zbtb34, Skic2, Rnf115, Rab3gap1, Polr3c, Nol6, Nelfe, Det1, Arpc2, Adrm1, Acad12, Psmb6, Preb, Poc1a, Kras, Cenpu, Arid3b, Arhgef11, 5730455P16Rik, Usp35, Pigm, Nrbp2, Kifc5b,
Kctd21, Kansl3, Iqsec3, Eprs1, Cfap20, Wdr45b, Stat1, Nup210, Hdgf, Gnas, Celf1, Ube2j2, Ubac1, Tpm1, Tnk2, Sowaha, Rgl1, Psmd8, Mief1, Gmcl1, Dlgap4, Arpc5, Wbp4, Trrap, Slc18a1,
Sfxn2, Nt5c2, Hspa4, Hsp90aa1, Elf1, Csnk1a1, Chmp4b, Cap1, Atp6v1b2, Arl3, Arih1, Htr3a, Drg2, Bms1, Abca3, Abca17, Usp30, Tent4a, Snx25, Sgo2a, Rpl11, Rev1, Pkmyt1, Mysm1, Kif7,
Kcnj4, Hsf1, Bop1, Rnps1, Rint1, Phb2, Emg1, Anapc11, Alyref, Usp32, Slc25a19, P4ha1, Nkiras2, Mrps26, Morf4l1, Morc3, Maz, Kcnk12, Dnajb9, Cox5b, Zfp560, Ubtd1, Ube2v1, Spg7, Seh1l,
Rab36, Psap, Npc2, Mms19, Kifap3, Isca2, Fstl4, Zfp119a, Yipf3, Triap1, Tcta, Srp19, Rnh1, Rhoa, Polr1c, Pih1d1, Nckipsd, Mmaa, Gatc, Dnttip1, Disp2, Dhrs7b, Cep78, Ccar2, Atg2a,
Aldh16a1, Vps11, Tlk2, Tafa5, Rpp14, Rock1, Rab33b, Pofut1, Plagl2, Pdrg1, Hemk2, Lhx2, Htd2, Grpel2, Fbxo46, Epg5, Nopchap1, Ctnnbl1, Brd7, Aopep, Ptges3, Prkacb, Pcnx3, Map3k11, Fam90a1b,
Errfi1, Cox7a2, Bicdl1, Apoo, Amer3, Tsr3, Stag3, Smchd1, Rbm4b, Orc4, Mzt1, Mob3a, Mfap1b, Mbd5, Izumo4, Gpc2, Gnptg, Gfus, Faap100, Ergic1, Endov, Ebpl, Dyrk1a, Dctpp1, Clp1,
Cep350, Bora, Tollip, Smarcd1, Sbk1, Rpl9, Rab6a, Polr2c, Plrg1, Noc4l, Lias, Htra2, Fancd2, Emc3, Ddx51, Arl8b, Zfat, Wdr77, Tcf25, Specc1l, Scrn3, Rrp1b, Pold1, Man2a2, Hpf1,
Gm13276, Crk, Cltc, Cirsr, Bbs10, Atp5pb, Amdhd2, Abhd10, Zfp94, Trp53inp1, Tlk1, Tdp2, Pcbp2, Mapk8ip1, Ikbip, Hs6st1, Eftud2, Dnaaf19, Bax, Apaf1, Acvr2a, Acot13, Zfp408, Yju2, Ubxn1,
H4c3, Gja10, Fdxacb1, Eif4ebp2, Ddx20, Atf2, Cfap68, Uqcrc1, Ift56, Trmt5, Tmed4, Tex2, Slc38a6, Slc35e1, Sac3d1, Rab8a, Pank3, Ndufa6, Mios, Mesp2, Kctd13, Eif1ad, Eif1, Bbs4, Banf1,
Ywhaz, Thop1, Slc15a4, Scaf1, Pars2, Orc5, Hpca, Gm13889, Eif2b2, Arpc1a, Zfand6, Utp15, Trappc9, Thap7, Tbck, Sec14l1, Rbfox3, Ndufab1, Hspa8, Dnajb1, Birc6, Ankra2, Aimp1, Zfp707, Txnl4a,
Sgta, Setx, Sav1, Rabep1, Prpf38a, Orc1, Nsfl1c, Mob4, Mmp24, Katna1, Naa12, Ddx10, Xtbd1, Tsen2, Srpra, Snx11, Secisbp2, Rbck1, Prpf3, Prpf19, Mcrip1, Lig4, Foxred1, Eif5a, Dnajc16,
Diaph1, Atg4d, Agrn, Utp3, Pstk, Pigbos1, Pigb, Nr1d2, Mapk14, Cenatac, Atp2b1, Arih2, Acvr1b, Zfp513, Ube2f, Srebf1, Snrk, Sdhb, Prkab1, Ppp1r2, Pgghg, Pdpr, Pdia4, Ndufs5, Kcnk3,
Idua, Fam227b, Dynlt1b, Dtwd1, Dgkq, Ddx59, Cd320, Them4, Taf4, Stxbp1, Rpn1, Npm1, Lamtor3, Gpx4, Fzr1, Dnajc9, Cplx1, Cops8, Cnot8, Ap2s1, Abtb1, Wiz, Unc50, Tsnax, Tram1,
Tmem115, Tada2b, Srrm2, Senp5, Rps14, Rpl10a, Rlf, Retsat, Prpf18, Prdx1, Nipsnap2, Naxe, Mrps33, Mrpl12, Get4, Ercc2, Elmod3, Egln1, Eef1akmt1, Dip2a, Ddx18, Coa8, Coa5, Cfap298, Cfap184,
Brd3os, Bag5, Als2, Tada2a, Rps12, Pitpnb, Abi2, Ift54, Cdc50a, Thumpd2, Tchp, Stk16, Ppp4r3a, Pdap1, Myl6b, Idh1, Gsx2, Glb1l, Chchd2, Bud31, Arrb2, Anapc10, Abce1, A430005L14Rik, Tmem263,
Srr, Smg6, Rnf149, Rbm22, Ranbp3, Rab3c, Pdcd5, Mta2, Mars2, Mad2l1, Inpp5k, Hif1an, Gnb1, Fhl4, Fam32a, Asb1, Zkscan16, Wdfy2, Ubr7, Odad4, Tbc1d14, Ssna1, Spen, Psmb7, Pkn1,
Pes1, Mrps18a, Mbtps1, Klhl18, Kif9, Khdrbs1, Heatr5b, Gria2, Gpatch11, Gon7, Gm20604, Exoc7, Eif4h, Drg1, Capza2, C1qtnf5, Borcs5, Anapc2, Slc6a9, Sh3gl1, Septin2, Sap30bp, Recql5, Ptcd1, Otud3,
Nbeal1, Lrriq3, Hdlbp, Fpgt, Dmwd, Cpsf4, Atp6v1c1, Zzz3, Zcwpw1, Yars1, Tut7, Tsga10, Tsacc, Taco1, Stx12, S100pbp, Rfesd, Rbm15b, Prkar2a, Mepce, Iffo2, Fam149b, Ep400, Ecd, Cdiptos,
Cdipt, Cct3, Tnfaip3, Tbc1d7, Tbc1d10c, Whr1, Senp3, Ruvbl2, Ppp1ca, Plekhg2, Plekha8, Nup93, Nsun5, Mtres1, Hps5, Gys1, Gtf2h1, Gemin4, Fahd2a, Emc4, Dxo, Dbil5, Cant1, Ubr3, Tmed3,
Spag9, Smu1, Sez6l2, Senp2, Scarb2, Rpl27a, Rela, Rabif, Prex1, Map4k4, Lsg1, Bod1, Atg5, Asphd1, Aftph, Adarb1, 2900026A02Rik, Zfp511, Vps8, Tubgcp2, Tomm7, Tmem89, Spdye4b, Rgs12, Rbak,
Rab3ip, Rab3gap2, Poc5, Pipox, Pex16, Kdsr, Hmgn1, Gss, Ddit3, Adprs, Ykt6, Vapa, Trim24, Tacc1, Spire2, Snap25, Smim12, Sdhaf3, Rps3a1, Rpl15, Rft1, Resf1, Rab5if, Pts, Ppm1d,
Ppil4, Nkiras1, Mapt, Map2, Foxk2, Eci1, Ints15, Dnajc19, Dgcr8, Dad1, Chmp6, Cfap97, Cdk5r1, Cbx1, Ankrd9, Aggf1, Aff1, Abhd4, Aatf, 9430038I01Rik, Zdhhc5, Unc13a, Ttll13, Smc6, Slc25a18,
Scaf4, Ost4, Ociad1, Nsun6, Mul1, Mrs2, Mfsd1, Malsu1, Gen1, Arb2a, Dnajc13, Cyth1, Cdc37, Bmp6, Atp6v1g1, Arl5b, Ankrd13d, Zbtb9, Usp12, Ubxn7, Tmed2, Spice1, Smarca4, Rapgef6, Pom121
